# regulation of G1 to G0 transition

Organism: Mus musculus
Source: Gene Ontology annotations
Aspect: biological process
Evidence codes: ISO sequence orthology

Any process that modulates the frequency, rate or extent of G1 to G0 transition.

Genes annotated directly (3):
- Mybbp1a (MYB binding protein (P160) 1a): acts upstream of negative effect, ISO
- Rpl23 (ribosomal protein L23): acts upstream of positive effect, ISO
- Rrp8 (ribosomal RNA processing 8): acts upstream of negative effect, ISO

Further genes annotated to more specific terms (2):
Rab11fip4, Trp53

Identifier: GO:1903450
Synonyms: regulation of establishment of cell quiescence; regulation of G1/G0 transition
Parent terms: is a regulation of cell cycle process
Regulates: regulates G1 to G0 transition
Child terms with annotated genes: negative regulation of G1 to G0 transition (1); positive regulation of G1 to G0 transition (1)
